MSX2 (msh homeobox 2)
Homo sapiens, ChEA3 tissue library, innate immunity

Content: genes co-expressed with the factor in samples of this tissue

Co-expressed genes (300):
RBM24 TRA2A NPTX2 RAI2 EPHA4 SLC6A15 RSRC2 KCTD8 HNRNPH3 ZNF322 PCDHAC1 EN2 LMTK2 CFAP210 EDA2R TCEAL9 EIF4A2 FUBP3 ELOVL4 METAP2 AXIN2 CAMSAP3 ELAVL3 CCDC181 SPPL3
JMY SH3BGRL2 JAM3 FGF2 PPP1R3F ESF1 IQUB RSPH4A UBFD1 DOK5 ARHGAP12 KIDINS220 CEP162 PSMC3IP TCEAL7 ZNRF3 HNRNPM CFAP43 YWHAE FOXJ1 PCDHA12 CUL3 TNRC6C EFNA2 MATCAP2
WDR19 RPSAP44 RHEBP2 DMPK HSPA12A CFAP20 IL17D FAM168B TVP23C-CDRT4 AC019097.7 CHN1 FXR1 RRN3 LAPTM4B PCDH19 CYP2U1 EIF3A IRS1 HS6ST2 MEX3B COL3A1 PLK2 PWWP3B UNCX EFNA3
PLS3 PPIG YTHDC1 GDF10 TACR3 PREPL YTHDF1 ATF7IP NUCLEOLIN WDR47 PUM1 PTBP2 HNRNPA3P6 DNAJC6 ARMCX2 DTX3 ARMH4 MDK TARDBP HSPA4 SFPQ WLS CRY1 ZNF432 HSP90AB2P
GPR37 FZD7 HMGB1P20 RABGAP1 PCDHA7 NAALAD2 RNASEH1P1 TUSC3 MEX3C SPARC TMEM151B UNC119B NPY1R AFF4 SLC8A2 HAUS6 MAL2 PARD3 NEK11 TINCR HNRNPH1 DYNLL2 ALDH1A3 MAPK8IP2 KDM5B
USP31 ARHGAP39 PAF1 POLR2A NGRN RSF1 CDR1 MAP7D2 YES1 MLF1 CERS1 FAM184A CDH10 CC2D2A TSPAN9 TP53INP1 PNN SLIT2 ZDBF2 YAP1 AASS GJA1 RCBTB1 FRZB BMS1P10
ALS2 CANX TGFB2 SCN8A RP11-69M1.4 DNAH10 TRPC1 COL1A1 CAP2 IFT172 STRAP PPIL4 ODAD4 RRAGB HSPA4L RHOBTB3 LUC7L2 SERP2 GPR176 NUAK1 COL5A1 MRFAP1L1 C1orf198 ARL5AP3 MEX3D
BCHE SGCE LSM14A TSPYL4 NCAM2 KCNT2 GPRASP2 DNALI1 CDC42BPA SCAND3 APPBP2 C6orf118 CFAP53 BPTF HNRNPDL PPFIA3 PCDH7 KMT5B SMC3 DNAJA1 ANKRD11 COL27A1 WASF1 NAP1L1P1 SEC63
ZNF300 KIAA0753 DTNA PCDH8 MLC1 GPRC5B EFCC1 PCDH17 FUBP1 PRRT1 PDZRN3 APBB1 PCDHA11 FBXO3 NPM1 RRAS2 UBE2O CALD1 YLPM1 ZMAT4 DENND2B SERINC1 CH17-5A7.1 GYG2 C9orf40
GNL1 ADAMTS20 ARID4B GBX2 CPE SREK1 RP11-114H7.1 SMO IFT57 HRK LYPD6 SPRY4 LARP6 SYNM CLIP3 TRPC4 CDK2AP1 TSN PXDNL PPP1CB LZTS1 MAGED4B UCHL1 BEX2 NASP
SMARCA1 TCEAL5 TEKT1 ZRANB1 CHST8 FMN2 MATR3 TNKS RUNDC3A LRP6 EDIL3 BEX3 GRB14 TJP1 DZIP1 CRIP2 NTRK3 COL2A1 TEAD1 MRFAP1 ZMYND11 RNF182 HSP90AA1 DONSON CACNA1C
SOX3 SET AC011530.4 B4GALNT4 SERBP1 ZNF711 PARD6G PPP4R3A IRX5 P3H3 ARMCX3 SULT4A1 TSPAN6 TMEM200C MOXD1 TRIM24 KLHDC9 CAND2 CADM2 SYTL5 ALKBH5 VWA3A UBE3A IGF2BP2 RPE65
